CTDNEP1 (Homo sapiens): relations recorded in MSigDB transcription factor motif sets

CTDNEP1 has its expression controlled by ETS2; NF1; NRF1; TAL1; TCF3; TCF4; TFAP2A; TFAP2C.